Organism: Homo sapiens
Source: Enrichr library Rummagene signatures
Set type: gene sets mined from supplementary tables of open-access papers
Resource: https://rummagene.com/

Labelled up (22):
ASPM AURKA CCNB2 CDK1 CDKN3 CENPF DLGAP5 DTL ECT2 FOXM1 GINS1 GPC3 KIF20A KPNA2 MKI67 NCAPG NUSAP1 PRC1 ROBO1 SQLE TOP2A TPX2

Gene set: PMC8462373-peerj-09-12197-s001.docx-1-Up-regulated DEGs N 22
Study: PMC8462373
